Organism: Homo sapiens
Source: Probes & Drugs

Targets (4):
- AHCY (adenosylhomocysteinase): biochemical pActivity 5.96
- ADORA2A (adenosine A2a receptor): biochemical pActivity 6.16
- ADORA1 (adenosine A1 receptor): biochemical pActivity 4.48
- PFE1050W: biochemical pActivity 5.74

Compound: NORARISTEROMYCIN
